# autosomal recessive cutis laxa type IC

Organism: Mus musculus
Source: Alliance of Genome Resources disease annotations
Evidence codes: IEA electronic annotation

A autosomal recessive cutis laxa type I that has material basis in homozygous or compound heterozygous mutation in the LTBP4 gene on chromosome 19q13.

Associated genes (1):
- Ltbp4 (latent transforming growth factor beta binding protein 4): implicated via orthology, IEA based on LTBP4 (Hsa)

Identifier: DOID:0070139
Synonyms: ARCL1C; autosomal recessive cutis laxa type 1C; cutis laxa with severe pulmonary, gastrointestinal, and urinary abnormalities; cutis laxa with severe pulmonary, gastrointestinal and urinary anomalies; LTBP4-RELATED CONDITION; LTBP4-related disorders
Parent terms: is a autosomal recessive cutis laxa type I; is a cartilage disease; is a respiratory system disease; is a urinary system disease; is a gastrointestinal system disease
